# Undifferentiated spondyloarthropathy

Organism: Homo sapiens
Source: DisGeNET, all sources
Class: Disease or Syndrome

Score below 0.1, mostly text-mined (8):
HLA-B, HLA-DRB1, HSPA1L, IFNA1, IFNA13, IL10, IL23A, RBM45

UMLS: C4039764
